Organism: Homo sapiens
Source: Harmonizome dataset TargetScan Predicted Conserved microRNA Targets
Set type: microRNA
Association: target gene-microRNA associations predicted using conserved miRNA seed sequences
Measurement: association by computational motif search

Genes (296):
EMSY, MAGEL2, HNF4G, PPP4R4, GABRB3, TMEM132B, VAT1L, TRAPPC8, NCOA7, PABIR1, DVL3, OCIAD1, JPH2, CNN3, FBN2, MNS1, ITGB8, ZSWIM6, RAB39B, TMEM106B, PTCH1, TNIP3, FMO2, TAF4, GALNT1,
CR2, ATPAF1, EXT2, RPP14, ZNF148, KIAA1210, PARD3, FAM91A1, GRID1, RYBP, DENND11, KICS2, LYST, BET1, RNLS, FAM217B, EDEM3, VCL, PLXNA4, KBTBD8, SPCS3, ZC3H12B, PPARGC1A, GABRB2, COPG1,
FAM178B, TAOK3, RALBP1, EMB, SAMD12, HEMK2, PCMT1, HMGN2, TCF4, CYRIA, KLF11, YWHAE, DMAC1, ADARB2, RIC8B, NDC1, INSIG2, BTF3L4, UVRAG, ELMOD1, PCGF5, SRSF1, MBTD1, APPBP2, LRP1B,
CAB39, RC3H1, SETD7, UPF1, SOS1, ERCC6L2, CD226, CDIN1, SCN1A, SAP30L, ANK2, APOOL, NUP62CL, PER2, RAB6B, CASC3, VCPKMT, EPB41L3, GABRA4, AK2, HACD2, BCL11B, RBFOX3, AUTS2, COL5A2,
RIMKLA, NSG1, RDH10, MAP4, TMED10, SIX4, HS3ST2, CACNA2D3, RUNDC1, SLC26A7, GNPTAB, FBXO46, KLF6, ST8SIA4, SC5D, USP47, CAMK2G, ZNF449, TULP4, RNF150, FAXC, VEZF1, KCNQ3, CDK19, RRAGB,
PTPRE, ABHD5, CDH23, SSTR2, PLPPR5, EML6, ARL5B, COPS8, FOXP2, ATXN7L1, AFF3, SH3KBP1, EPHA6, HNRNPU, FAM168B, UBE2G1, LRP6, ABHD2, MBNL3, C18orf54, KIF5A, RHOG, RCHY1, TRAF3, PPP2CA,
VASH2, ANGPTL2, CEP41, LYRM2, XKR6, PAQR5, ZFP1, LPAR1, NCOA1, ANKRD50, CALM1, EIF4E3, RGS7BP, DCC, PAM, CLIP3, ANKFY1, SLC16A2, LGI3, RSPO2, PDAP1, NAV3, TADA2B, FBXL2, RCAN2,
IKZF2, FBN1, PIK3R3, TMEM33, ZFAND5, FERMT2, NLN, NR2F2, PDS5A, ERO1B, DELE1, GABBR2, ALG6, PRP4K, CHRDL1, SLC30A7, PGK1, ZC3H6, PDE7B, IPMK, CYTH1, SENP1, JARID2, DEK, CREBL2,
MARCHF6, LIN7C, KCNA1, EDA, CFAP263, PPP4R1, PHAF1, DESI1, GOLGA7, NFATC3, SHTN1, ATP2B2, GNA13, NCKIPSD, HEYL, NEGR1, EVI5, GATAD2B, FAR1, HECW2, ANK3, TRIM9, KLHDC8B, TMEM170B, IRS2,
VSTM2L, SH3PXD2B, COG5, ADRA2A, CDC73, METTL8, ERLIN2, LMBR1, NTRK1, CDK6, TMCC1, REPS2, CACNA1B, TOMM70, RBMS1, FOXP1, MAP3K3, CAV1, ARL8A, ACVR1C, LIMD2, KPNA4, RIMS2, MAPK1, NAPA,
SPTB, PHIP, PXDN, UBE2W, HLF, FBXL20, NMNAT1, POU2F1, DCLK1, NFIA, GLIS2, PRICKLE2, TMUB2, ONECUT2, GFRA1, TRPS1, MACC1, PCLO, LMLN, BCAT1, ZDHHC21, CBL, STRBP, HOOK3, HNRNPA3,
ESS2, ACVR1B, RORA, NEMP1, EHF, UBE2K, BNC2, LPP, HIC2, KIAA1671, SNTB2, GK5, EYA3, LUZP1, MLH3, ARK2C, YPEL2, LSAMP, RUNX1T1, CTDSP2, GRIK3

Set: hsa-miR-4728-3p
Link: http://www.targetscan.org/cgi-bin/targetscan/vert_70/targetscan.cgi?mirg=hsa-miR-4728-3p
